Organism: Homo sapiens
Source: DrugCentral

Targets (9):
- ADRA2A (adrenoceptor alpha 2A): pKi 5.383; gpcr
- ADRA2B (adrenoceptor alpha 2B): pKi 6.128; gpcr
- ADRA2C (adrenoceptor alpha 2C): pKi 6.09; gpcr
- HTR2B (5-hydroxytryptamine receptor 2B): pKi 5; gpcr
- SIGMAR1 (sigma receptor chaperone 1): pKi 5.08; membrane receptor
- SLC6A2 (solute carrier family 6 member 2): inhibitor; pKi 7.91; transporter
- SLC6A3 (solute carrier family 6 member 3): inhibitor; mechanism of action; pKi 7.611; transporter
- SLC6A4 (solute carrier family 6 member 4): inhibitor; pKi 6.133; transporter
- TAAR1 (trace amine associated receptor 1): agonist; pEC50 5.89; gpcr

Compound: methamphetamine
